Gene list: GOBP_CELLULAR_RESPONSE_TO_OXIDATIVE_STRESS
Species: Mus musculus
Database: MSigDB 2026.2.Mm, GO biological process
Description: cellular response to oxidative stress
Exact source: GO:0034599

Members (278):
Adprs, Chchd2, Mt1, Crygd, Rbm11, Trp53inp1, Etv5, Stx4a, Pink1, Hsf1, Klf2, Fut8, Sirpa, Sirt1, Parp1, Top2b, Map3k5, Apoa4, Crygf, Ppef2, Atf2, Rbx1, Oser1, Rela, Hk3,
Atp13a2, Adcyap1r1, Alox5, Trex1, Nr4a2, Kat2b, Tmem161a, Prkra, Ptprk, Rnf146, Slc7a11, Selenon, Trpc6, Mt2, Pycr1, Pnpla8, Chchd4, Pdgfrb, Fer, Atp2a2, Cst3, Pnpt1, Psap, Ppp5c, Foxo1,
Prdx5, Hdac2, Fancc, Ambp, Cdkn2a, Atox1, Prkd1, Stau2, Rack1, Glrx, Hsp90aa1, Fabp1, Stx2, Slc25a24, Zc3h12a, Pex12, Sod3, Cyp1b1, Il6, Prr5l, Sin3a, Tmigd1, Aifm2, Bmp4, Kdm6b,
Abl2, Hsph1, Dhrs2, Reg3b, Fbln5, Prkaa1, Car3, Fancd2, Foxo4, Atp7a, Gpx4, Coq7, Prdx2, Mgat3, Fxn, Vrk2, Gpx7, Tnfaip3, Pex10, Prkn, Arl6ip5, Pdk2, Sphk1, Anxa1, Txndc2,
Foxo3, Cygb, Fbxo31, Zfp580, Stat6, Sesn2, Src, Lrrk2, Txn1, Pdgfd, Rps3, Mapk13, Nme8, Keap1, Oxr1, Ermp1, Pla2r1, Gpr37, Ngfr, Ccs, Gpx5, Zfp277, Mmp2, Rbfox2, Capn1,
Gpx8, Map2k4, Slc11a2, Ern1, Dapk1, Cdk1, Htra2, Mapk7, Ddr2, Smpd3, Ripk3, Pex5, Mb, Pcgf2, Slc1a1, Gpx3, Hdac6, Fads2, Bnip3, Ucp1, Ddias, Endog, Fyn, Axl, Mgst1,
Pdgfra, Ngb, Gpx6, Pycr2, Agap3, Becn1, Tet1, Arnt, Naglu, Slc8a1, Cryge, Romo1, Trpa1, Foxp1, Nos3, Gch1, Tsc1, Brf2, G6pdx, Dhfr, Ripk1, Cfl1, Gpx1, Park7, Abcd1,
Setx, Pjvk, Mdm2, Ezh2, Pdcd10, Penk, Vkorc1l1, Slc4a11, Abl1, Mapk8, Nppa, Stk25, Prkcd, Akt1, Net1, Aif1, Prdx3, Klf4, Cbx8, Ankzf1, Btk, Pam, Ogg1, Aldh3b1, Tldc2,
Foxa1, Trim25, Mt3, Pcna, Pyroxd1, Pawr, Ncoa7, Ep300, Sirt6, Aqp1, Ggt1, Prdx1, Ednra, Mmp3, Stk24, Sod1, Ppif, Myb, Meak7, Rad52, Hdac1, Il18rap, Hgf, Trap1, Trpm2,
Cd36, Hspb1, Lcn2, Stk26, Mapkap1, Gpr37l1, Rhob, Sod2, G6pd2, Prkaa2, Met, Ppia, Atg7, Glrx2, Gpx2, Pex2, Ect2, Selenos, Gsr, Atm, Sirt2, Pex14, Cul3, Fos, Pex13,
Ppargc1a, Edn1, Scly, Mpo, Cpe, Eif2s1, Tbc1d24, Plekha1, Lonp1, Pml, Trp53, Msra, Slc25a14, Hspa8, Wnt16, Nqo1, Mapk9, Srxn1, Xbp1, Cat, Apex1, Hif1a, Bmal1, Ercc6l2, Atf4,
Cul1, Nfe2l2, Snca
